Organism: Rattus norvegicus
Source: Rat Genome Database disease ontology annotations
Evidence codes: ISO sequence orthology

Genes annotated directly (1):
- Cyp1b1 (cytochrome P450, family 1, subfamily b, polypeptide 1): ISO from OMIM; ISO from ClinVar PMID:10655546

Disease: anterior segment dysgenesis 6
An anterior segment dysgenesis that has material basis in compound heterozygous mutation in the CYP1B1 gene on chromosome 2p22.
Identifier: DOID:0080611
Synonyms: anterior segment dysgenesis 6, multiple subtypes; ASGD6
Parent terms: is a anterior segment dysgenesis
